Organism: Homo sapiens
Source: Harmonizome dataset GO Biological Process Annotations 2025
Set type: biological process
Association: gene-biological process associations from curated gene annotations
Measurement: association by literature curation

Genes (11):
AADAC, ABHD5, APOA4, APOA5, APOC2, APOC3, DAGLB, GPLD1, PLIN5, PNPLA2, SORL1

Set: regulation of triglyceride catabolic process
Any process that modulates the frequency, rate, or extent of the chemical reactions and pathways resulting in the breakdown of triglyceride. (Gene Ontology, GO_0010896)
Link: http://amigo.geneontology.org/amigo/term/GO:0010896
